Organism: Mus musculus
Source: MSigDB 2026.2.Mm, GO molecular function

Members (18):
Ap2m1, Cemip, Kdelr1, Kdelr2, Kdelr3, Pex13, Pex19, Pex39, Pex5, Pex5l, Pex7, Sec61a1, Sec61a2, Srp14, Srp54a, Srp54c, Srp68, Tomm20

Set: GOMF_SIGNAL_SEQUENCE_RECEPTOR_ACTIVITY
signal sequence receptor activity
Exact source: GO:0005048
